microRNA set: N-glycan fucosylation (GO:0036071)
Species: Homo sapiens
Database: miEAA, GO Annotations indirect mature

microRNAs (14):
- hsa-miR-455-3p
- hsa-miR-6832-3p
- hsa-miR-4475
- hsa-miR-34a-5p
- hsa-miR-26a-5p
- hsa-miR-7845-5p
- hsa-miR-10b-5p
- hsa-miR-26b-5p
- hsa-miR-578
- hsa-miR-6864-3p
- hsa-miR-122-5p
- hsa-miR-5681a
- hsa-miR-3672
- hsa-miR-526b-5p
